Organism: Caenorhabditis elegans
Source: WormEnrichr library Human Diseases from WormBase 2018
Set type: genes linked to a human disease

Genes (25):
cyp-33C5 cyp-33C4 cyp-33E1 cyp-33D3 cyp-33C7 cyp-33C11 cyp-14A3 cyp-33C6 cyp-36A1 cyp-33A1 cyp-33C1 daf-9 cyp-33D1 cyp-33C12 cyp-33C2 cyp-14A4 cyp-33E2 cyp-33C3 cyp-14A5 cyp-33C9 cyp-14A1 cyp-23A1 cyp-33B1 cyp-33C8 cyp-14A2

Gene list: hereditary spastic paraplegia 56(DOID:0110808)
